MP_LEPTOCYTOSIS
Mus musculus, MSigDB 2026.2.Mm, Mammalian Phenotype Ontology

the presence of unusually thin or flattened red blood cells that when stained show a dark center and a peripheral ring of hemoglobin, separated by a pale unstained ring containing less hemoglobin, resulting in a bull's-eye appearance and resembling a 3D sombrero when viewed under EM; seen in certain anemias, thalassemias, hemoglobinopathies, obstructive jaundice, and the post-splenectomy state

Exact source: MP:0010175

Members (6):
Ahsp Fech Ppp1r15a Slc40a1 Steap3 Tspan33
